intracellular monoatomic cation homeostasis
Sus scrofa, Gene Ontology annotations

A homeostatic process involved in the maintenance of a steady state level of monoatomic cations within a cell. Monatomic cations (also called simple cations) are cations consisting of exactly one atom.

Identifier: GO:0030003
Synonyms: cellular monoatomic cation homeostasis
Parent terms: is a intracellular monoatomic ion homeostasis; is a monoatomic cation homeostasis
Child terms with annotated genes: intracellular calcium ion homeostasis (122); intracellular copper ion homeostasis (6); intracellular iron ion homeostasis (60); intracellular zinc ion homeostasis (25); intracellular sodium ion homeostasis (17); intracellular magnesium ion homeostasis (3); intracellular potassium ion homeostasis (12); intracellular manganese ion homeostasis (2); regulation of intracellular pH (51)
Aspect: biological process
Evidence codes: IBA biological aspect of ancestor; IEA electronic annotation

Genes annotated directly: involved in, IBA (6):
- SLC39A10 (solute carrier family 39 member 10)
- SLC39A12 (solute carrier family 39 member 12)
- SLC39A14 (solute carrier family 39 member 14)
- SLC39A4 (solute carrier family 39 member 4)
- SLC39A5 (solute carrier family 39 member 5)
- SLC39A8 (solute carrier family 39 member 8)

Genes annotated directly: involved in, IEA (5):
- CLN3 (CLN3 lysosomal/endosomal transmembrane protein, battenin)
- CNNM4 (cyclin and CBS domain divalent metal cation transport mediator 4)
- COX11 (cytochrome c oxidase copper chaperone COX11)
- FXN (frataxin)
- SLC4A11 (solute carrier family 4 member 11)

Further genes annotated to more specific terms (269):
A0A286ZRK1 A0A287A5K8 A0A287AF21 A0A287AI89 A0A287AXL4 A0A287B9Z5 A0A287BBW3 A0A5G2QZD3 A0A8D0YZP3 A0A8D2BP27 A0A8W4FB28 A0A8W4FG92 A0A8W4FM29 ABCB7 ACO1 ADCY10 AFG3L2 APP ARF1 ASPH ATP12A ATP13A1 ATP13A2 ATP13A3 ATP13A4
ATP13A5 ATP1A1 ATP1A2 ATP1A3 ATP1A4 ATP1B1 ATP1B2 ATP1B3 ATP2A2 ATP2A3 ATP2B1 ATP2B2 ATP2B3 ATP2B4 ATP2C1 ATP2C2 ATP4A ATP4B ATP6AP1L ATP6AP2 ATP6V0A2 ATP6V0D1 ATP6V0D2 ATP6V1A ATP6V1B2
ATP6V1G1 ATP6V1H ATP7A BAK1 BMP2 BMP6 BOK BOLA2B C19orf12 CA2 CACNA1A CALB2 CASQ2 CASR CAV1 CAV2 CAV3 CCDC22 CCDC47 CCL3L1 CCR1 CD40 CFTR CHERP CLCC1
CLN5 CLN6 CNR1 COX19 CRSP-2 CRSP3 CYB561 CYB561A3 DHRS7C DMPK DMTN DRD3 DRD4 EDN1 EDN2 EDN3 EDNRA EGLN1 ERFE F1RXT0 F1S983 F1SJA8 F1SUK9 F1SUY7 F2
FATE1 FBXL5 FRRS1 FTH1 FTHL17 FTL FTMT GCM2 GDF2 GLRX3 GPHRA GPR39 GRID2IP HAMP HCRTR1 HCRTR2 HEPHL1 HERPUD1 HFE HJV HMOX1 HPX HRC HTR2A HTR2B
HTR2C HVCN1 I3LP88 IREB2 ISCU ITPR1 KCNH1 KCNJ13 KCNK16 LACC1 LAMP1 LAMP2 LETM1 LOC100737927 LOC102162930 LOC102166944 LOC396563 MAIP1 MCU MCUB MCUR1 MICU2 MICU3 MT-2B MT1A
MT1C MT1D MT1E MT1F MT2B MT3 MT4 MYC NCOA4 NPPC NUBP1 OCA2 PACS2 PDZD8 PKHD1 PLN PML PPT1 PTH RAB20 RAB38 RAB39A RAP1GDS1 RMDN3 RYR1
RYR2 RYR3 SCNN1A SCNN1B SCNN1G SCO2 SELENOK SLC10A7 SLC11A1 SLC1A1 SLC24A1 SLC24A2 SLC24A3 SLC24A4 SLC24A5 SLC25A23 SLC26A3 SLC26A6 SLC30A5 SLC30A7 SLC30A8 SLC35G1 SLC39A13 SLC39A7 SLC39A9
SLC40A1 SLC41A1 SLC45A2 SLC4A1 SLC4A10 SLC4A3 SLC4A4 SLC4A7 SLC4A8 SLC4A9 SLC7A11 SLC8A1 SLC8A2 SLC8A3 SLC8B1 SLC9A1 SLC9A3 SLC9A4 SLC9A5 SLC9A6 SLC9A8 SLC9A9 SLC9C1 SMAD4 SMAD5
SMAD9 SMDT1 SNAPIN SOD1 SPPL2C STC1 STC2 STIM1 STIM2 STOML2 SV2B TCIRG1 TF TFR2 TFRC TGM2 TMC6 TMC8 TMCO1 TMEM163 TMEM165 TMEM175 TMEM178A TMEM203 TMEM94
TNFRSF11A TPCN2 TRPA1 TRPC1 TRPC3 TRPC4 TRPC5 TRPC6 TRPC7 TRPM7 TSPOAP1 TUNAR VAPB VMA12 VMA22 VPS54 WFS1 WNT5A ZNG1
